PMC6028720 F3
Homo sapiens, Enrichr library PFOCR Pathways 2023

Study: PMC6028720
Set type: genes read from a pathway figure of a published paper
Resource: https://pfocr.wikipathways.org/

Genes (73):
ABCC1, ABCG2, ADORA2B, ALOX15, ATAD5, AURKB, BACE1, BCL2, CA12, CAR12, CBR1, CDK2, CHRNA4, CHRNA7, CHRNB2, CYP19A1, CYP2A4, CYP2A5, CYP2A6, CYP2C65, CYP2C66, CYP2C9, CYP2D6, CYP3A4, DAO,
DHODH, DRD1, DRD2, EGFR, EHMT2, ELANE, F3, GGPS1, GMNN, GSK3B, HCAR3, HPGD, HSD17B1, HSD17B10, HSD17B3, HTR2A, HTR2C, HTR6, HTR7, KARS1, KIF11, MAOA, MAOB, MAPK10, MAPK14,
MAPT, MCL1, MVK, NFE2L2, NOX4, PARP1, PLAU, POLK, PRSS1, PTGES, PTGS1, PTGS2, PTPN1, SIRT2, SIRT3, SLC18A2, SLC6A4, TLR9, TNKS, TNKS2, TRPA1, TRY10, VKORC1
